BIOCARTA_PEPI_PATHWAY
Mus musculus, MSigDB 2026.2.Mm, BioCarta pathways

Proepithelin Conversion to Epithelin and Wound Repair Control

Members (5):
Grn Cela1 Cela2a Cela3b Slpi
